ZSCAN29 (zinc finger and SCAN domain containing 29)
Homo sapiens, ChEA3 tissue library, other lower GI

Content: genes co-expressed with the factor in samples of this tissue

Co-expressed genes (300):
SF3B1, DDX3X, C2CD5, PAN3, IQCB1, PDCD6IP, ZC3H11A, PUM2, TCAIM, IREB2, FBXO11, MYSM1, RBAK, PPP4R3A, CNOT6, MBTD1, PHF10, RCOR3, ZNF655, DMTF1, LEMD3, ZFP62, ZBTB1, TNKS2, SACM1L,
DYNC1LI2, TASOR, FAM111A, YTHDC2, HP1BP3, PPP4R3B, ZNF700, DDX17, ZNF41, WDR26, FBXW2, SMAD4, MARCHF6, UBA3, FAN1, PAXBP1, SNX14, AP1G1, IPO8, ZNF12, TMEM181, AGPS, ZC3H7A, FHIP2A, BTBD1,
MARCHF7, ZNF33A, TENT2, CD46, UBA5, NPEPPS, CH17-258A22.4, CHUK, CMTR2, DHX15, PCMTD2, OTUD4, NUP50, PCMTD1, FBXL3, PPM1B, SRSF6, POLR2B, FAM20B, PRDM10, OGT, PRPF39, RAB14, HNRNPU, SLC35A5,
RANBP6, ZNF24, CREBZF, SOS1, ZNF146, UBE4A, BNIP2, THOC1, CPOX, ORMDL1, TANK, HERC2P9, TMED8, AGL, OGA, EPS15, MFN1, RELCH, ZMYND11, ZNF514, UBQLN1, CANX, WDR5B, FNBP1L, GABPA,
COG3, DLG1, ZNF75D, ZNF664, GPCPD1, DDX5, NUP54, MED23, SPAG9, XPO4, DDHD2, RBL2, PPM1A, MIS12, KLHL12, OPA1, BRWD3, ITCH, USO1, GRSF1, NFYA, SCYL2, TRAPPC8, PLEKHA8, NCKAP1,
RPRD1A, CEP95, UBA6, SFPQ, VPS54, TRAPPC13, FBXO3, GSPT1, SEPTIN2, NHLRC2, FMR1, HNRNPH2, PAIP1, LIG4, POLI, UBE2D3, OSBPL11, USPL1, DPY19L3, MSL2, MAP3K2, ZFAND5, PGM3, ATP2C1, FUBP1,
PCF11, HNRNPK, ZBTB11, SCFD1, RC3H2, KLHL2, ZNF207, SRSF1, FAR1, NUFIP2, TARBP1, NAA30, PAPOLA, LANCL1, G3BP1, SHLD2, RASA1, TIA1, CGGBP1, FAM8A1, OSBPL9, CSDE1, KLHL9, ATF2, PPP6R3,
TMED2, UHRF2, RB1, PEX1, ZBTB26, PTBP3, BRAF, HS2ST1, TIAL1, FAM149B1, YWHAZ, FBXO28, LTN1, NRAS, ZMYM2, YES1, XPO1, ADAM10, UBXN7, MARCHF5, GOLGA8N, EIF5, PTPN11, FBXO30, FAM76B,
TOP2B, RABGGTB, MAP3K7, CEP120, PPP3CB, DPP8, WDR48, PDS5A, PRKAR1A, CNOT8, SP3, GPD2, ATAD1, CPSF6, RBM27, TTC13, SLC25A46, BMI1, RBM26, LATS1, TMEM168, GPBP1, PJA2, CCNC, SS18,
SLC25A40, TWF1, SLC35B3, HSP90B1, UBP1, LAMTOR3, SMARCAD1, MEX3C, CLK4, CCNJ, INTS6L, WDR11, TRAPPC6B, UBE3A, CUL3, PPP3R1, ZBTB33, SLC25A36, PRKAA1, BCLAF1, TOMM70, PTAR1, MAP4K3, STRN, ZNF789,
ATXN7, SRP9, AGO4, PAFAH1B1, MTX3, ZNRF2, EFR3A, INTS2, LONRF1, RNF139, IPO7, OSBPL3, ZNF770, ETV3, NUP58, MFAP3, TAS2R5, PRKD3, ZNF224, ZNF623, MIER3, TRIM33, EDEM3, ALG13, MIOS,
AKAP11, ZNF443, FAM13B, HBP1, WWP1, IGIP, ZDHHC17, CBFB, ZKSCAN1, DCLRE1A, ZNF780B, HSPA4, FEM1B, ZNF654, DLD, AC005517.3, MANEA, DDX6, SLC30A9, KCTD9, FASTKD2, TPP2, STXBP3, STT3B, ZFP3
